Disease: Waardenburg syndrome type 4C
Species: Mus musculus
Database: Rat Genome Database disease ontology annotations
Description: A Waardenburg syndrome characterized by pigmentary abnormalities of the hair, skin, and eyes, congenital sensorineural hearing loss, and Hirschsprung disease that has material basis in heterozygous mutation in the SOX10 gene on chromosome 22q13.
Identifier: DOID:0110955
Synonyms: Waardenburg syndrome type IVC; WAARDENBURG SYNDROME WITH HIRSCHSPRUNG DISEASE, TYPE 4C; Waardenburg Syndrome With Hirschsprung Disease, Type 4c Waardenburg Syndrome, Type Ivc; WS4C
Parent terms: is a Waardenburg Syndrome Type 4
Evidence codes: IAGP association of genotype and phenotype; ISO sequence orthology

Genes annotated directly (1):
- Sox10 (SRY (sex determining region Y)-box 10): IAGP from MouseDO; ISO from CTD; ISO from OMIM
